# STAT5A (signal transducer and activator of transcription 5A) (part 1 of 4)

Organism: Homo sapiens
Source: TFLink, small- and large-scale evidence

Targets (12979):
A1BG, A2M, A2ML1, A4GALT, AAAS, AACS, AAGAB, AAK1, AAMDC, AAMP, AAR2, AARS1, AARS2, AARSD1, AASDH, AASDHPPT, ABAT, ABCA1, ABCA10, ABCA13, ABCA2, ABCA3, ABCA5, ABCA6, ABCA7,
ABCA8, ABCA9, ABCB10, ABCB11, ABCB4, ABCB6, ABCB8, ABCB9, ABCC1, ABCC11, ABCC3, ABCC4, ABCC5, ABCC8, ABCC9, ABCD3, ABCD4, ABCE1, ABCF1, ABCF2, ABCF3, ABCG1, ABCG2, ABCG4, ABHD1,
ABHD11, ABHD12, ABHD12B, ABHD13, ABHD14A-ACY1, ABHD14B, ABHD15, ABHD16A, ABHD17A, ABHD17B, ABHD17C, ABHD18, ABHD2, ABHD3, ABHD4, ABHD5, ABHD6, ABI1, ABI2, ABI3, ABI3BP, ABITRAM, ABL1, ABLIM1, ABLIM3,
ABR, ABRAXAS1, ABRAXAS2, ABT1, ABTB1, ABTB2, ABTB3, ACAA1, ACAA2, ACACA, ACACB, ACAD10, ACAD11, ACAD8, ACAD9, ACADL, ACADM, ACADS, ACADSB, ACADVL, ACAP1, ACAP2, ACAP3, ACAT1, ACAT2,
ACBD3, ACBD4, ACBD5, ACBD6, ACBD7, ACCS, ACCSL, ACD, ACE, ACER1, ACHE, ACIN1, ACKR1, ACKR2, ACLY, ACO2, ACOD1, ACOT11, ACOT13, ACOT7, ACOT8, ACOX1, ACOX2, ACOX3, ACOXL,
ACP2, ACP3, ACP5, ACP6, ACR, ACRBP, ACRV1, ACSBG1, ACSBG2, ACSF2, ACSF3, ACSL1, ACSL3, ACSL4, ACSL5, ACSL6, ACSM1, ACSM2B, ACSM3, ACSM4, ACSS2, ACSS3, ACTA2, ACTB, ACTG1,
ACTL6B, ACTL8, ACTL9, ACTMAP, ACTN1, ACTN3, ACTN4, ACTR10, ACTR1A, ACTR1B, ACTR2, ACTR3, ACTR3C, ACTR6, ACTR8, ACTRT3, ACVR1, ACVR1B, ACVR2A, ACVR2B, ACVRL1, ACY1, ACYP1, ACYP2, ADA,
ADA2, ADAD2, ADAM10, ADAM12, ADAM15, ADAM17, ADAM18, ADAM19, ADAM22, ADAM28, ADAM8, ADAM9, ADAMDEC1, ADAMTS10, ADAMTS12, ADAMTS17, ADAMTS3, ADAMTS6, ADAMTSL1, ADAMTSL3, ADAMTSL4, ADAMTSL5, ADAP1, ADAP2, ADAR,
ADARB1, ADAT1, ADAT2, ADAT3, ADCK2, ADCK5, ADCY2, ADCY3, ADCY4, ADCY5, ADCY7, ADCY9, ADCYAP1, ADCYAP1R1, ADD1, ADD2, ADD3, ADGB, ADGRA1, ADGRA2, ADGRB2, ADGRB3, ADGRD1, ADGRE2, ADGRE3,
ADGRE5, ADGRF1, ADGRF3, ADGRG1, ADGRG3, ADGRG5, ADGRG6, ADGRG7, ADGRL1, ADGRL2, ADGRL3, ADGRV1, ADH1C, ADH4, ADH5, ADH7, ADHFE1, ADIG, ADIPOR1, ADIPOR2, ADISSP, ADK, ADM, ADNP, ADO,
ADORA1, ADORA2A, ADORA2B, ADPGK, ADPRHL1, ADPRM, ADPRS, ADRA1D, ADRA2A, ADRA2C, ADRB1, ADRM1, ADSL, ADSS1, ADSS2, ADTRP, AEBP1, AEBP2, AFAP1L1, AFDN, AFF1, AFF3, AFF4, AFG1L, AFG2A,
AFG2B, AFG3L2, AFMID, AFP, AFTPH, AGA, AGAP1, AGAP2, AGAP3, AGBL2, AGBL3, AGBL5, AGER, AGFG1, AGFG2, AGGF1, AGK, AGL, AGMAT, AGO1, AGO3, AGO4, AGPAT1, AGPAT2, AGPAT3,
AGPAT4, AGPAT5, AGPS, AGR2, AGRN, AGTPBP1, AGTRAP, AGXT, AHCY, AHCYL1, AHCYL2, AHDC1, AHI1, AHNAK, AHNAK2, AHR, AHRR, AHSA1, AHSA2P, AHSP, AICDA, AIDA, AIF1, AIF1L, AIFM1,
AIFM2, AIG1, AIM2, AIMP1, AIMP2, AIPL1, AIRIM, AJM1, AJUBA, AK2, AK3, AK4, AK5, AK6, AK7, AK8, AK9, AKAP1, AKAP10, AKAP11, AKAP13, AKAP14, AKAP17A, AKAP19, AKAP3,
AKAP5, AKAP7, AKAP8, AKAP8L, AKAP9, AKIRIN1, AKIRIN2, AKNA, AKR1A1, AKR1B1, AKR1B15, AKR1C1, AKR1C3, AKR1D1, AKR7A2, AKT1, AKT1S1, AKT2, AKT3, AKTIP, ALAD, ALAS1, ALCAM, ALDH16A1, ALDH18A1,
ALDH1A2, ALDH1L1, ALDH2, ALDH3A1, ALDH3A2, ALDH3B1, ALDH4A1, ALDH5A1, ALDH6A1, ALDH7A1, ALDH9A1, ALDOA, ALDOC, ALG1, ALG10, ALG10B, ALG11, ALG12, ALG13, ALG14, ALG1L2, ALG2, ALG3, ALG5, ALG8,
ALG9, ALK, ALKBH1, ALKBH2, ALKBH3, ALKBH4, ALKBH5, ALKBH6, ALKBH7, ALKBH8, ALMS1, ALOX12, ALOX12B, ALOX15, ALOX5, ALOX5AP, ALOXE3, ALPG, ALPK1, ALPK2, ALPL, ALPP, ALS2, ALS2CL, ALYREF,
AMACR, AMBP, AMBRA1, AMD1, AMDHD2, AMER1, AMFR, AMH, AMHR2, AMIGO2, AMIGO3, AMMECR1, AMMECR1L, AMN, AMN1, AMOTL1, AMOTL2, AMPD2, AMPD3, AMPH, AMY2B, AMZ2, ANAPC1, ANAPC10, ANAPC11,
ANAPC13, ANAPC15, ANAPC2, ANAPC5, ANAPC7, ANG, ANGEL1, ANGEL2, ANGPT1, ANGPTL4, ANGPTL6, ANGPTL8, ANK1, ANK3, ANKAR, ANKDD1A, ANKDD1B, ANKFN1, ANKFY1, ANKH, ANKHD1, ANKHD1-EIF4EBP3, ANKIB1, ANKK1, ANKLE1,
ANKLE2, ANKMY1, ANKMY2, ANKRD1, ANKRD10, ANKRD11, ANKRD12, ANKRD13A, ANKRD13B, ANKRD13C, ANKRD13C-DT, ANKRD13D, ANKRD16, ANKRD17, ANKRD18A, ANKRD18B, ANKRD2, ANKRD23, ANKRD24, ANKRD26, ANKRD27, ANKRD28, ANKRD29, ANKRD30A, ANKRD31,
ANKRD33, ANKRD33B, ANKRD34A, ANKRD34B, ANKRD36, ANKRD36C, ANKRD37, ANKRD39, ANKRD40, ANKRD42, ANKRD44, ANKRD45, ANKRD46, ANKRD49, ANKRD50, ANKRD52, ANKRD53, ANKRD54, ANKRD55, ANKRD6, ANKRD63, ANKRD65, ANKRD66, ANKRD9, ANKS1A,
ANKS1B, ANKS3, ANKS4B, ANKS6, ANKUB1, ANKZF1, ANLN, ANO10, ANO2, ANO4, ANO5, ANO6, ANO8, ANP32A, ANP32B, ANP32E, ANPEP, ANTKMT, ANTXR2, ANTXRL, ANXA1, ANXA11, ANXA13, ANXA2, ANXA2R,
ANXA3, ANXA4, ANXA5, ANXA6, ANXA7, AOAH, AOPEP, AOX1, AP1AR, AP1B1, AP1G1, AP1G2, AP1M1, AP1S3, AP2A1, AP2A2, AP2B1, AP2M1, AP2S1, AP3B1, AP3D1, AP3M1, AP3M2, AP3S1, AP3S2,
AP4B1, AP4E1, AP4M1, AP4S1, AP5M1, AP5S1, AP5Z1, APAF1, APBA1, APBA2, APBA3, APBB1, APBB1IP, APBB2, APBB3, APC, APC2, APCDD1, APEH, APELA, APEX1, APH1A, APH1B, API5, APIP,
APLF, APLN, APLP1, APLP2, APOBEC3B, APOBEC3C, APOBEC3D, APOBEC3G, APOBR, APOC1, APOC2, APOE, APOF, APOL2, APOL4, APOL6, APOLD1, APOM, APOO, APOOL, APP, APPBP2, APPL1, APPL2, APRT,
APTX, AQP1, AQP10, AQP11, AQP6, AQP8, AQR, AR, ARAF, ARAP1, ARAP2, ARAP3, ARB2A, ARC, ARCN1, AREG, AREL1, ARF1, ARF3, ARF4, ARF5, ARF6, ARFGAP2, ARFGAP3, ARFGEF2,
ARFIP1, ARFIP2, ARFRP1, ARG1, ARG2, ARGFX, ARGLU1, ARHGAP1, ARHGAP11B, ARHGAP12, ARHGAP15, ARHGAP17, ARHGAP18, ARHGAP19, ARHGAP21, ARHGAP22, ARHGAP23, ARHGAP24, ARHGAP25, ARHGAP26, ARHGAP27, ARHGAP28, ARHGAP30, ARHGAP31, ARHGAP32,
ARHGAP33, ARHGAP35, ARHGAP4, ARHGAP40, ARHGAP42, ARHGAP44, ARHGAP45, ARHGAP5, ARHGAP8, ARHGAP9, ARHGDIA, ARHGDIB, ARHGEF1, ARHGEF10, ARHGEF10L, ARHGEF11, ARHGEF12, ARHGEF15, ARHGEF16, ARHGEF17, ARHGEF18, ARHGEF19, ARHGEF2, ARHGEF25, ARHGEF3,
ARHGEF33, ARHGEF37, ARHGEF39, ARHGEF4, ARHGEF40, ARHGEF6, ARHGEF7, ARHGEF9, ARID1A, ARID1B, ARID2, ARID3A, ARID3B, ARID4A, ARID4B, ARID5A, ARID5B, ARIH1, ARIH2, ARK2N, ARL1, ARL11, ARL13B, ARL14EP, ARL15,
ARL16, ARL2, ARL2-SNX15, ARL2BP, ARL3, ARL4A, ARL4C, ARL5A, ARL5B, ARL5C, ARL6, ARL6IP1, ARL6IP4, ARL6IP5, ARL6IP6, ARL8A, ARL8B, ARMC1, ARMC10, ARMC12, ARMC5, ARMC6, ARMC7, ARMC8, ARMC9,
ARMCX2, ARMCX5, ARMCX6, ARMH1, ARMH3, ARMH4, ARMS2, ARNT, ARNT2, ARPC1A, ARPC1B, ARPC2, ARPC3, ARPC4, ARPC4-TTLL3, ARPC5, ARPC5L, ARPP19, ARPP21, ARRB1, ARRB2, ARRDC1, ARRDC2, ARRDC3, ARRDC4,
ARSA, ARSB, ARSG, ARSI, ARSK, ART1, ART4, ART5, ARTN, ARV1, ARVCF, AS3MT, ASAH1, ASAP1, ASAP2, ASAP3, ASB1, ASB13, ASB14, ASB18, ASB2, ASB3, ASB5, ASB6, ASB7,
ASB8, ASCC1, ASCC2, ASDURF, ASF1A, ASF1B, ASGR1, ASGR2, ASH1L, ASH2L, ASIC1, ASIC2, ASIC3, ASIC4, ASL, ASMTL, ASNS, ASNSD1, ASPDH, ASPG, ASPH, ASPHD1, ASPHD2, ASPM, ASPNAT,
ASPSCR1, ASRGL1, ASS1, ASTL, ASTN2, ASXL1, ASXL2, ATAD1, ATAD2, ATAD2B, ATAD3A, ATAD3B, ATAD5, ATAT1, ATCAY, ATE1, ATF1, ATF2, ATF3, ATF4, ATF5, ATF6, ATF6B, ATF7, ATF7-NPFF,
ATF7IP, ATF7IP2, ATG10, ATG101, ATG12, ATG13, ATG14, ATG16L1, ATG16L2, ATG2A, ATG2B, ATG3, ATG4A, ATG4B, ATG4C, ATG4D, ATG5, ATG7, ATG9A, ATG9B, ATIC, ATL1, ATL2, ATL3, ATM,
ATMIN, ATN1, ATOH1, ATOH8, ATOSA, ATOSB, ATOX1, ATP10A, ATP10D, ATP11A, ATP11B, ATP13A1, ATP13A2, ATP13A3, ATP13A4, ATP1A1, ATP1A2, ATP1A3, ATP1B2, ATP1B3, ATP23, ATP2A1, ATP2A2, ATP2A3, ATP2B1,
ATP2B2, ATP2B3, ATP2B4, ATP2C1, ATP2C2, ATP4B, ATP5F1A, ATP5F1B, ATP5F1C, ATP5F1D, ATP5F1E, ATP5IF1, ATP5MC1, ATP5MC2, ATP5MC3, ATP5ME, ATP5MF, ATP5MF-PTCD1, ATP5MG, ATP5MJ, ATP5MK, ATP5PB, ATP5PD, ATP5PF, ATP5PO,
ATP6AP1, ATP6AP2, ATP6V0A1, ATP6V0A2, ATP6V0B, ATP6V0C, ATP6V0D1, ATP6V0D2, ATP6V0E1, ATP6V0E2, ATP6V1A, ATP6V1B2, ATP6V1C1, ATP6V1C2, ATP6V1D, ATP6V1E2, ATP6V1F, ATP6V1G1, ATP6V1G2, ATP6V1G2-DDX39B, ATP6V1H, ATP7B, ATP8A1, ATP8B1, ATP8B2,
ATP8B3, ATP8B4, ATP9A, ATP9B, ATPAF1, ATPAF2, ATPSCKMT, ATR, ATRAID, ATRIP, ATRN, ATRX, ATXN1, ATXN10, ATXN1L, ATXN2, ATXN2L, ATXN7, ATXN7L1, ATXN7L3, ATXN7L3B, AUH, AUP1, AURKA, AURKAIP1,
AURKB, AURKC, AUTS2, AVEN, AVIL, AVL9, AVPI1, AVPR1A, AVPR2, AXIN1, AXIN2, AXL, AZGP1, AZI2, AZIN1, AZU1, B2M, B3GALNT1, B3GALNT2, B3GALT2, B3GALT4, B3GALT6, B3GAT1, B3GAT2, B3GAT3,
B3GLCT, B3GNT2, B3GNT3, B3GNT4, B3GNT6, B3GNT7, B4GALNT1, B4GALNT2, B4GALNT3, B4GALT1, B4GALT2, B4GALT3, B4GALT4, B4GALT6, B4GALT7, B4GAT1, B9D1, B9D2, BAALC, BABAM1, BABAM2, BACE2, BACH1, BACH2, BAG1,
BAG2, BAG3, BAG4, BAG5, BAG6, BAHCC1, BAHD1, BAIAP2, BAIAP3, BANF1, BANF2, BANK1, BANP, BAP1, BAP18, BARHL1, BARX2, BATF, BATF2, BATF3, BAX, BAZ1A, BAZ1B, BAZ2A, BAZ2B,
BBC3, BBIP1, BBLN, BBOF1, BBS1, BBS10, BBS12, BBS2, BBS4, BBS5, BBS7, BBS9, BBX, BCAM, BCAN, BCAR1, BCAR3, BCAS2, BCAS3, BCAS4, BCAT1, BCAT2, BCCIP, BCDIN3D, BCKDHA,
BCKDHB, BCKDK, BCL10, BCL11A, BCL11B, BCL2, BCL2A1, BCL2L1, BCL2L11, BCL2L12, BCL2L13, BCL2L14, BCL2L2, BCL3, BCL6, BCL6B, BCL7A, BCL7B, BCL7C, BCL9, BCL9L, BCLAF1, BCOR, BCR, BCS1L,
BDH1, BDKRB1, BDNF, BDP1, BEAN1, BECN1, BEGAIN, BEND6, BEST1, BEST2, BET1, BET1L, BEX1, BEX3, BFAR, BFSP2, BGN, BHLHA15, BHLHE40, BHLHE41, BHMT, BICD1, BICD2, BICDL1, BICRA,
BICRAL, BIN1, BIN2, BIN3, BIRC2, BIRC3, BIRC5, BIRC6, BKGD, BLCAP, BLK, BLM, BLMH, BLNK, BLOC1S1, BLOC1S2, BLOC1S3, BLOC1S5, BLOC1S5-TXNDC5, BLOC1S6, BLTP1, BLTP2, BLTP3A, BLTP3B, BLVRA,
BLVRB, BLZF1, BMAL1, BMAL2, BMERB1, BMF, BMI1, BMP1, BMP2K, BMP8B, BMPR2, BMS1, BNIP1, BNIP2, BNIP3L, BOC, BOD1, BOD1L1, BOD1L2, BOLA1, BOLA3, BOP1, BORA, BORCS5, BORCS7,
BORCS7-ASMT, BORCS8, BPGM, BPHL, BPI, BPIFA1, BPIFB4, BPIFC, BPNT1, BPNT2, BPTF, BRAF, BRAP, BRAT1, BRCA1, BRCA2, BRD1, BRD2, BRD3, BRD3OS, BRD4, BRD7, BRD8, BRD9, BRDT,
BRF1, BRF2, BRI3, BRICD5, BRINP2, BRIP1, BRIX1, BRK1, BRME1, BRMS1, BRMS1L, BROX, BRPF1, BRPF3, BRSK1, BRSK2, BRWD1, BSCL2, BSDC1, BSG, BSPH1, BST1, BST2, BSX, BTAF1,
BTBD1, BTBD10, BTBD19, BTBD2, BTBD3, BTBD7, BTBD8, BTBD9, BTD, BTF3, BTG1, BTG2, BTG3, BTK, BTN2A2, BTN3A1, BTN3A2, BTNL2, BTNL9, BTRC, BUB1, BUB1B, BUB3, BUD13, BUD23,
BUD31, BYSL, BZW1, BZW2, C10orf105, C10orf143, C10orf67, C10orf90, C11orf21, C11orf24, C11orf42, C11orf65, C11orf68, C11orf71, C11orf91, C11orf96, C11orf97, C11orf98, C12orf42, C12orf43, C12orf56, C12orf57, C12orf60, C12orf71, C12orf76,
C13orf46, C14orf119, C14orf132, C14orf93, C15orf40, C15orf61, C15orf62, C16orf46, C16orf54, C16orf86, C16orf89, C16orf95, C17orf100, C17orf107, C17orf113, C17orf58, C17orf67, C17orf75, C18orf21, C18orf32, C18orf54, C19orf12, C19orf25, C19orf38, C19orf44,
C19orf47, C19orf48P, C19orf53, C19orf73, C19orf81, C1D, C1GALT1, C1GALT1C1, C1orf105, C1orf122, C1orf141, C1orf159, C1orf162, C1orf167, C1orf174, C1orf21, C1orf216, C1orf226, C1orf35, C1orf50, C1orf52, C1orf54, C1orf74, C1QA, C1QL1,
C1QL4, C1QTNF1, C1QTNF12, C1QTNF2, C1QTNF5, C1QTNF6, C1QTNF8, C1R, C1RL, C1S, C2, C20orf141, C20orf203, C20orf204, C20orf96, C21orf58, C21orf91, C22orf23, C22orf31, C22orf39, C22orf42, C22orf46P, C2CD2, C2CD2L, C2CD3,
C2CD5, C2orf15, C2orf42, C2orf68, C2orf69, C2orf76, C2orf80, C2orf81, C2orf92, C3, C3AR1, C3orf18, C3orf38, C3orf52, C3orf62, C3orf80, C3orf85, C3orf86P, C4orf33, C4orf36, C4orf46, C5AR2, C5orf15, C5orf22, C5orf24,
C5orf34, C5orf46, C5orf47, C5orf63, C6orf120, C6orf132, C6orf136, C6orf163, C6orf47, C6orf52, C6orf58, C6orf62, C6orf89, C7, C7orf25, C7orf57, C8G, C8orf33, C8orf34, C8orf44, C8orf58, C8orf74, C8orf76, C8orf82, C9,
C9orf152, C9orf43, C9orf72, C9orf78, C9orf85, CA1, CA11, CA12, CA13, CA14, CA3, CA5A, CA8, CAAP1, CAB39, CAB39L, CABIN1, CABLES1, CABLES2, CABP1, CABP4, CABYR, CACNA1A, CACNA1C, CACNA1D,
CACNA1E, CACNA1I, CACNA2D4, CACNB1, CACNB2, CACNB3, CACNB4, CACNG1, CACNG7, CACNG8, CACTIN, CACUL1, CACYBP, CAD, CADM1, CADM2, CAGE1, CALB1, CALCB, CALCOCO1, CALCOCO2, CALD1, CALHM2, CALHM3, CALM1,
CALM2, CALM3, CALML4, CALN1, CALR, CALR3, CALU, CAMK1, CAMK1D, CAMK2A, CAMK2B, CAMK2D, CAMK2G, CAMK2N1, CAMK2N2, CAMK4, CAMKK1, CAMKK2, CAMKMT, CAMKV, CAMLG, CAMP, CAMSAP1, CAMSAP2, CAMSAP3,
CAMTA1, CAMTA2, CAND1, CAND2, CANT1, CANX, CAP1, CAP2, CAPG, CAPN1, CAPN10, CAPN12, CAPN13, CAPN14, CAPN15, CAPN2, CAPN3, CAPN7, CAPN8, CAPN9, CAPNS1, CAPRIN1, CAPRIN2, CAPS, CAPS2,
CAPZA1, CAPZA2, CAPZB, CARD10, CARD14, CARD16, CARD19, CARD6, CARD8, CARF, CARHSP1, CARINH, CARM1, CARMIL1, CARMIL2, CARMIL3, CARNMT1, CARS1, CARS2, CARTPT, CASC3, CASKIN2, CASP1, CASP10, CASP2,
CASP3, CASP4, CASP6, CASP7, CASP8, CASP9, CASQ1, CASS4, CAST, CASTOR1, CASTOR3P, CASZ1, CAT, CATIP, CATSPER1, CATSPERD, CATSPERE, CATSPERG, CATSPERQ, CAV1, CAVIN3, CBFA2T2, CBFA2T3, CBFB, CBLB,
CBLL1, CBLN2, CBLN3, CBR4, CBX2, CBX3, CBX4, CBX5, CBX6, CBX7, CBX8, CBY1, CBY2, CBY3, CC2D1A, CC2D1B, CC2D2A, CC2D2B, CCAR2, CCDC102B, CCDC106, CCDC107, CCDC112, CCDC117, CCDC12,
CCDC120, CCDC121, CCDC122, CCDC124, CCDC125, CCDC126, CCDC13, CCDC136, CCDC138, CCDC14, CCDC140, CCDC142, CCDC146, CCDC148, CCDC149, CCDC15, CCDC150, CCDC154, CCDC157, CCDC158, CCDC159, CCDC163, CCDC166, CCDC167, CCDC171,
CCDC174, CCDC175, CCDC18, CCDC180, CCDC181, CCDC183, CCDC186, CCDC191, CCDC194, CCDC198, CCDC24, CCDC25, CCDC28A, CCDC28A-AS1, CCDC28B, CCDC3, CCDC30, CCDC32, CCDC33, CCDC34, CCDC40, CCDC42, CCDC43, CCDC47, CCDC50,
CCDC51, CCDC57, CCDC59, CCDC6, CCDC61, CCDC63, CCDC66, CCDC69, CCDC7, CCDC71, CCDC71L, CCDC77, CCDC78, CCDC80, CCDC83, CCDC85C, CCDC86, CCDC87, CCDC88A, CCDC88B, CCDC88C, CCDC9, CCDC90B, CCDC91, CCDC92,
CCDC93, CCDC97, CCER2, CCHCR1, CCL15, CCL15-CCL14, CCL16, CCL17, CCL22, CCL23, CCL25, CCL26, CCL27, CCL3, CCL3L1, CCL5, CCM2, CCN3, CCN6, CCNA1, CCNA2, CCNB1, CCNB1IP1, CCNB2, CCNB3,
CCNC, CCND1, CCND2, CCND3, CCNDBP1, CCNE1, CCNE2, CCNF, CCNG1, CCNG2, CCNH, CCNI, CCNI2, CCNJL, CCNK, CCNL1, CCNL2, CCNP, CCNQ, CCNT1, CCNT2, CCNY, CCNYL1, CCPG1, CCR1,
CCR10, CCR2, CCR4, CCR5, CCR6, CCR7, CCR9, CCRL2, CCS, CCT2, CCT3, CCT4, CCT5, CCT6B, CCT7, CCT8, CCZ1B, CD101, CD151, CD160, CD163L1, CD164, CD19, CD1B, CD200R1L,
CD209, CD22, CD226, CD244, CD248, CD27, CD274, CD276, CD28, CD2BP2, CD300A, CD300C, CD300LF, CD320, CD33, CD34, CD36, CD37, CD3E, CD4, CD40, CD44, CD46, CD47, CD48,
CD5, CD52, CD53, CD55, CD58, CD59, CD6, CD63, CD68, CD7, CD70, CD72, CD74, CD79B, CD80, CD81, CD82, CD83, CD84, CD86, CD8A, CD9, CD93, CD99, CD99L2,
CDADC1, CDC123, CDC14A, CDC14B, CDC16, CDC20, CDC23, CDC25A, CDC25B, CDC25C, CDC26, CDC27, CDC34, CDC37, CDC37L1, CDC42, CDC42BPA, CDC42BPB, CDC42BPG, CDC42EP3, CDC42EP4, CDC42SE1, CDC42SE2, CDC45, CDC50A,
CDC6, CDC7, CDC73, CDCA2, CDCA3, CDCA4, CDCA5, CDCA7, CDCA7L, CDCA8, CDH1, CDH12, CDH15, CDH17, CDH18, CDH20, CDH22, CDH23, CDH24, CDH26, CDH3, CDH4, CDH7, CDHR1, CDHR2,
CDHR3, CDIN1, CDIP1, CDIPT, CDK1, CDK10, CDK11A, CDK11B, CDK12, CDK13, CDK15, CDK16, CDK17, CDK19, CDK2, CDK2AP1, CDK2AP2, CDK3, CDK4, CDK5, CDK5R2, CDK5RAP1, CDK5RAP2, CDK5RAP3, CDK6,
CDK7, CDK9, CDKAL1, CDKL1, CDKL2, CDKL3, CDKL5, CDKN1A, CDKN1B, CDKN1C, CDKN2A, CDKN2AIP, CDKN2B, CDKN2C, CDKN2D, CDKN3, CDNF, CDON, CDPF1, CDR2, CDRT4, CDS2, CDT1, CDV3, CDX2,
CDYL, CDYL2, CEACAM1, CEACAM20, CEACAM21, CEACAM3, CEACAM4, CEACAM7, CEACAM8, CEBPA, CEBPD, CEBPE, CEBPG, CEBPZ, CECR2, CEL, CELA2A, CELA2B, CELF1, CELF2, CELF3, CELF5, CELF6, CELSR2, CELSR3,
CEMIP2, CEMP1, CENATAC, CEND1, CENPA, CENPB, CENPBD1P, CENPC, CENPE, CENPF, CENPH, CENPK, CENPL, CENPM, CENPN, CENPO, CENPP, CENPQ, CENPS, CENPS-CORT, CENPT, CENPU, CENPV, CENPW, CEP104,
CEP120, CEP126, CEP128, CEP131, CEP135, CEP152, CEP162, CEP164, CEP170, CEP19, CEP192, CEP20, CEP250, CEP290, CEP295, CEP295NL, CEP350, CEP41, CEP44, CEP55, CEP57, CEP57L1, CEP63, CEP68, CEP70,
CEP72, CEP76, CEP78, CEP83, CEP85, CEP85L, CEP89, CEP95, CEPT1, CER1, CERCAM, CERK, CERS1, CERS2, CERS3, CERS5, CERS6, CERT1, CES1, CES2, CES3, CETN2, CETN3, CETP, CFAP100,
CFAP107, CFAP119, CFAP161, CFAP184, CFAP20, CFAP206, CFAP20DC, CFAP210, CFAP221, CFAP251, CFAP263, CFAP276, CFAP298, CFAP298-TCP10L, CFAP299, CFAP36, CFAP410, CFAP418, CFAP43, CFAP45, CFAP46, CFAP52, CFAP53, CFAP54, CFAP57,
CFAP58, CFAP61, CFAP65, CFAP68, CFAP69, CFAP70, CFAP73, CFAP77, CFAP91, CFAP96, CFAP97, CFAP97D1, CFAP99, CFD, CFDP1, CFH, CFHR1, CFHR2, CFI, CFL1, CFL2, CFLAR, CFP, CGA, CGAS,
CGB7, CGGBP1, CGN, CGREF1, CGRRF1, CHAC1, CHAC2, CHAD, CHAF1A, CHAF1B, CHAMP1, CHAT, CHCHD1, CHCHD10, CHCHD2, CHCHD3, CHCHD4, CHCHD5, CHCHD6, CHCHD7, CHCT1, CHD1, CHD1L, CHD2, CHD3,
CHD4, CHD6, CHD7, CHD8, CHD9, CHDH, CHEK1, CHEK2, CHERP, CHFR, CHGB, CHI3L1, CHI3L2, CHIC2, CHID1, CHIT1, CHKA, CHKB, CHKB-CPT1B, CHLSN, CHM, CHML, CHMP1B, CHMP2A, CHMP2B,
CHMP3, CHMP4A, CHMP4B, CHMP5, CHMP6, CHMP7, CHN2, CHORDC1, CHP1, CHPF, CHPF2, CHPT1, CHRAC1, CHRD, CHRDL1, CHRDL2, CHRM1, CHRM3, CHRNA1, CHRNA2, CHRNA3, CHRNA4, CHRNA5, CHRNA7, CHRNB1,
CHRNB4, CHST10, CHST11, CHST12, CHST2, CHST6, CHSY1, CHTF18, CHTF8, CHTOP, CHUK, CHURC1, CHURC1-FNTB, CIAO1, CIAO2A, CIAO2B, CIAO3, CIAPIN1, CIART, CIB1, CIB2, CIB3, CIBAR1, CIC, CIDEB,
CIDEC, CIITA, CILP, CILP2, CIMAP1B, CIMAP1C, CIMAP3, CIMIP1, CIMIP2C, CIMIP4, CIMIP5, CIMIP6, CINP, CIP2A, CIPC, CIRBP, CIROZ, CIRSR, CISD1, CISD2, CISD3, CISH, CIT, CITED2, CITED4,
CIZ1, CKAP2, CKAP2L, CKAP5, CKB, CKLF, CKLF-CMTM1, CKMT1A, CKMT2, CKS1B, CKS2, CLASP1, CLASP2, CLASRP, CLBA1, CLCA2, CLCC1, CLCF1, CLCN1, CLCN2, CLCN3, CLCN5, CLCN6, CLCN7, CLDN1,
CLDN11, CLDN14, CLDN16, CLDN23, CLDN34, CLDN4, CLDN5, CLDN6, CLDN7, CLDND1, CLDND2, CLEC12A, CLEC16A, CLEC17A, CLEC1A, CLEC1B, CLEC2D, CLEC3B, CLEC4A, CLEC4D, CLEC4G, CLEC6A, CLEC7A, CLECL1, CLGN,
CLHC1, CLIC1, CLIC2, CLIC3, CLIC4, CLIC5, CLINT1, CLIP1, CLIP2, CLIP3, CLIP4, CLK1, CLK2, CLK3, CLK4, CLN3, CLN5, CLN6, CLN8, CLNS1A, CLOCK, CLP1, CLPB, CLPP, CLPS,
CLPSL1, CLPTM1, CLPTM1L, CLPX, CLSPN, CLSTN3, CLTA, CLTB, CLTC, CLTCL1, CLU, CLUH, CLUL1, CLVS1, CLYBL, CMAS, CMC1, CMC2, CMKLR1, CMKLR2, CMPK1, CMPK2, CMSS1, CMTM3, CMTM6,
CMTR1, CMTR2, CNBD1, CNBD2, CNBP, CNDP2, CNEP1R1, CNGA1, CNGA4, CNGB1, CNGB3, CNIH1, CNIH2, CNIH3, CNIH4, CNKSR1, CNN1, CNN2, CNNM1, CNNM2, CNOT1, CNOT10, CNOT11, CNOT12, CNOT2,
CNOT3, CNOT4, CNOT6, CNOT6L, CNOT7, CNOT8, CNOT9, CNP, CNPPD1, CNPY1, CNPY2, CNPY3, CNPY4, CNR1, CNR2, CNRIP1, CNST, CNTD1, CNTN2, CNTNAP2, CNTNAP4, CNTRL, CNTROB, COA1, COA3,
COA4, COA5, COA6, COA8, COASY, COCH, COG1, COG2, COG3, COG4, COG5, COG7, COG8, COIL, COL12A1, COL13A1, COL14A1, COL16A1, COL17A1, COL18A1, COL19A1, COL1A1, COL1A2, COL20A1, COL21A1,
COL22A1, COL27A1, COL28A1, COL4A1, COL4A2, COL4A3, COL5A1, COL6A2, COL6A3, COL6A5, COL7A1, COL8A1, COL8A2, COL9A2, COL9A3, COLEC11, COLEC12, COLGALT1, COLGALT2, COLQ, COMMD1, COMMD10, COMMD2, COMMD3, COMMD4,
COMMD5, COMMD6, COMMD7, COMMD8, COMMD9, COMT, COMTD1, COP1, COPA, COPB1, COPB2, COPE, COPG1, COPG2, COPS2, COPS3, COPS4, COPS5, COPS6, COPS7A, COPS7B, COPS8, COPS9, COPZ1, COPZ2,
COQ10A, COQ10B, COQ2, COQ3, COQ4, COQ5, COQ6, COQ8A, COQ8B, COQ9, CORIN, CORO1A, CORO1B, CORO1C, CORO2A, CORO2B, CORO6, CORO7, CORO7-PAM16, COTL1, COX10, COX11, COX14, COX15, COX16,
COX17, COX18, COX19, COX20, COX4I1, COX5A, COX6A1, COX6B1, COX6C, COX7A1, COX7A2, COX7A2L, COX7C, COX8A, COXFA4, COXFA4L2, COXFA4L3, CP, CPAMD8, CPAP, CPE, CPEB2, CPEB3, CPEB4, CPED1,
CPLANE1, CPLANE2, CPLX1, CPLX2, CPN2, CPNE1, CPNE2, CPNE3, CPNE4, CPNE5, CPNE6, CPNE7, CPNE8, CPOX, CPPED1, CPQ, CPS1, CPSF1, CPSF2, CPSF3, CPSF4, CPSF4L, CPSF6, CPSF7, CPT1A,
CPT1B, CPT1C, CPT2, CPTP, CPVL, CPXM1, CR1, CR2, CRABP1, CRABP2, CRACD, CRACDL, CRACR2A, CRACR2B, CRADD, CRAMP1, CRAT, CRB1, CRBN, CRCP, CREB1, CREB3, CREB3L1, CREB3L2, CREB3L3,
CREB3L4, CREB5, CREBBP, CREBL2, CREBRF, CREBZF, CREG1, CREG2, CRELD1, CRELD2, CREM, CRIM1, CRIP1, CRIPAK, CRIPT, CRK, CRKL, CRLF1, CRLF2, CRLF3, CRLS1, CRMP1, CRNKL1, CROCC, CROCC2,
CROT, CRPPA, CRTAC1, CRTAM, CRTAP, CRTC1, CRTC2, CRTC3, CRY2, CRYAB, CRYBA1, CRYBA2, CRYBB3, CRYBG3, CRYL1, CRYM, CRYZ, CRYZL1, CS, CSAD, CSF1, CSF1R, CSF2RA, CSF2RB, CSF3R,
CSGALNACT1, CSGALNACT2, CSHL1, CSK, CSKMT, CSMD1, CSMD2, CSMD3, CSN2, CSNK1A1, CSNK1D, CSNK1E, CSNK1G1, CSNK1G2, CSNK1G3, CSNK2A1, CSNK2A2, CSNK2B, CSPG5, CSPP1, CSRNP1, CSRNP2, CSRP1, CSRP2, CST3,
CST7, CSTF1, CSTF2, CSTF2T, CSTF3, CSTPP1, CT62, CTBP1, CTBP2, CTBS, CTC1, CTCF, CTCFL, CTDNEP1, CTDP1, CTDSP1, CTDSP2, CTDSPL, CTDSPL2, CTF1, CTH, CTIF, CTLA4, CTNNA1, CTNNA2,
CTNNA3, CTNNAL1, CTNNB1, CTNNBIP1, CTNNBL1, CTNND1, CTNS, CTPS1, CTR9, CTRB1, CTRB2, CTSA, CTSB, CTSC, CTSD, CTSF, CTSG, CTSH, CTSO, CTSV, CTSW, CTSZ, CTTN, CTTNBP2, CTU1,
CTU2, CUBN, CUEDC1, CUEDC2, CUL1, CUL2, CUL3, CUL4A, CUL5, CUL7, CUL9, CUTA, CUTC, CUX1, CUX2, CWC15, CWC22, CWC25, CWC27, CWF19L1, CX3CR1, CXCL10, CXCL2, CXCL3, CXCL5,
CXCL6, CXCL8, CXCL9, CXCR2, CXCR3, CXCR4, CXCR5, CXCR6, CXXC1, CXXC4, CXXC5, CYB561, CYB561A3, CYB561D1, CYB561D2, CYB5A, CYB5B, CYB5D1, CYB5D2, CYB5R1, CYB5R2, CYB5R3, CYB5R4, CYB5R5, CYBA,
CYBB, CYBC1, CYC1, CYCS, CYFIP1, CYFIP2, CYLD, CYP11B1, CYP11B2, CYP19A1, CYP1A1, CYP1A2, CYP1B1, CYP20A1, CYP26A1, CYP26B1, CYP27A1, CYP27B1, CYP2A7, CYP2C8, CYP2E1, CYP2R1, CYP2S1, CYP2W1, CYP3A5,
CYP46A1, CYP4F11, CYP4F2, CYP4F22, CYP4X1, CYP51A1, CYP7B1, CYREN, CYRIB, CYSLTR2, CYSTM1, CYTH1, CYTH2, CYTH3, CYTH4, CYTIP, CZIB, D2HGDH, DAAM1, DAAM2, DAB1, DAB2, DACH2, DACT2, DACT3,
DAD1, DAG1, DAGLA, DAGLB, DALRD3, DAND5, DAO, DAP, DAP3, DAPK1, DAPK3, DAPP1, DARS1, DARS2, DAXX, DAZAP1, DAZAP2, DBF4B, DBI, DBN1, DBNDD1, DBP, DBR1, DBT, DCAF1,
DCAF11, DCAF12, DCAF13, DCAF15, DCAF16, DCAF17, DCAF4, DCAF5, DCAF6, DCAF7, DCAF8, DCAKD, DCBLD1, DCBLD2, DCC, DCD, DCDC2, DCHS2, DCK, DCLK2, DCLK3, DCLRE1A, DCLRE1B, DCLRE1C, DCN,
DCP1A, DCP1B, DCP2, DCPH1, DCPS, DCSTAMP, DCTN1, DCTN2, DCTN3, DCTN4, DCTN5, DCTN6, DCTPP1, DCUN1D1, DCUN1D4, DCUN1D5, DCXR, DDA1, DDAH1, DDAH2, DDB1, DDB2, DDHD1, DDHD2, DDI2,
DDIAS, DDIT3, DDIT4, DDIT4L, DDN, DDO, DDOST, DDR1, DDRGK1, DDX1, DDX10, DDX11, DDX17, DDX18, DDX19A, DDX19B, DDX21, DDX23, DDX24, DDX25, DDX27, DDX28, DDX31, DDX39A, DDX39B,
DDX3X, DDX3Y, DDX4, DDX41, DDX42, DDX46, DDX47, DDX49, DDX5, DDX50, DDX51, DDX54, DDX55, DDX56, DDX59, DDX6, DDX60, DDX60L, DEAF1, DECR1, DECR2, DEDD, DEDD2, DEF6, DEF8,
DEFA6, DEFB119, DEFB129, DEGS1, DEK, DELE1, DELEC1, DENND10, DENND1A, DENND1B, DENND1C, DENND2A, DENND2B, DENND2C, DENND2D, DENND3, DENND4A, DENND4B, DENND4C, DENND5A, DENND6A, DENND6B, DENR, DEPDC1B, DEPDC4,
DEPDC5, DEPDC7, DEPP1, DERA, DERL1, DERL2, DERL3, DERPC, DESI1, DESI2, DET1, DEXI, DFFA, DFFB, DGAT1, DGAT2, DGCR2, DGCR6L, DGCR8, DGKA, DGKB, DGKD, DGKE, DGKG, DGKH,
DGKI, DGKQ, DGKZ, DGLUCY, DGUOK, DHCR24, DHCR7, DHDDS, DHDH, DHODH, DHPS, DHRS1, DHRS11, DHRS12, DHRS13, DHRS3, DHRS4, DHRS4L2, DHRS7, DHRS7B, DHRS9, DHRSX, DHTKD1, DHX15, DHX16,
DHX29, DHX30, DHX33, DHX34, DHX35, DHX36, DHX37, DHX38, DHX40, DHX57, DHX58, DHX8, DHX9, DIABLO, DIAPH1, DIAPH2, DIAPH3, DICER1, DIDO1, DIMT1, DIO1, DIO2, DIP2A, DIP2B, DIP2C,
DIPK1A, DIPK1B, DIPK1C, DIPK2A, DIRAS1, DIS3, DIS3L, DIS3L2, DISC1, DISP2, DISP3, DIXDC1, DKC1, DKK2, DKK3, DKKL1, DLAT, DLC1, DLD, DLEC1, DLEU1, DLG1, DLG2, DLG3, DLG4,
DLG5, DLGAP1, DLGAP2, DLGAP3, DLGAP4, DLGAP5, DLK1, DLK2, DLL1, DLL3, DLL4, DLST, DLX1, DLX4, DLX6, DMAC2, DMAC2L, DMAP1, DMBX1, DMD, DMGDH, DMKN, DMPK, DMRT2, DMRTA2,
DMTF1, DMWD, DMXL1, DMXL2, DNA2, DNAAF1, DNAAF10, DNAAF11, DNAAF19, DNAAF2, DNAAF3, DNAAF4, DNAAF5, DNAAF6, DNAAF8, DNAH1, DNAH10OS, DNAH11, DNAH14, DNAH17, DNAH2, DNAH5, DNAH6, DNAH7, DNAH9,
DNAI1, DNAI3, DNAI4, DNAI7, DNAJA2, DNAJA3, DNAJA4, DNAJB1, DNAJB11, DNAJB12, DNAJB14, DNAJB2, DNAJB4, DNAJB5, DNAJB6, DNAJB9, DNAJC1, DNAJC10, DNAJC11, DNAJC13, DNAJC14, DNAJC16, DNAJC17, DNAJC18, DNAJC19,
DNAJC2, DNAJC21, DNAJC24, DNAJC25, DNAJC25-GNG10, DNAJC27, DNAJC28, DNAJC3, DNAJC4, DNAJC6, DNAJC7, DNAJC8, DNAL1, DNAL4, DNALI1, DNASE1, DNASE2, DNHD1, DNLZ, DNM1, DNM1L, DNM2, DNMBP, DNMT1, DNMT3A,
DNMT3B, DNPEP, DNPH1, DNTTIP1, DNTTIP2, DOC2A, DOCK10, DOCK11, DOCK2, DOCK4, DOCK5, DOCK6, DOCK7, DOCK8, DOCK8-AS1, DOCK9, DOHH, DOK1, DOK2, DOK3, DOK4, DOK5, DOLK, DOLPP1, DONSON,
DOP1A, DOP1B, DORIP1, DOT1L, DPAGT1, DPEP1, DPEP2, DPF1, DPF2, DPH1, DPH2, DPH3, DPH5, DPH6, DPH7, DPM1, DPM2, DPM3, DPP3, DPP4, DPP6, DPP8, DPP9, DPRX, DPY19L1,
DPY19L3, DPY19L4, DPY30, DPYD, DPYS, DPYSL2, DPYSL5, DQX1, DR1, DRAM1, DRAM2, DRAP1, DRAXIN, DRC1, DRC10, DRC11, DRC11L, DRC12, DRC2, DRC3, DRC4, DRC5, DRC8, DRC9, DRD1,
DRD2, DRD3, DRG1, DRG2, DROSHA, DSC2, DSC3, DSCAM, DSCAML1, DSCC1, DSE, DSN1, DSP, DST, DSTYK, DTD1, DTD2, DTHD1, DTL, DTNA, DTNB, DTNBP1, DTWD1, DTWD2, DTX3L,
DTX4, DTYMK, DUOXA1, DUS1L, DUS2, DUS3L, DUS4L, DUSP1, DUSP10, DUSP11, DUSP12, DUSP13B, DUSP14, DUSP15, DUSP16, DUSP18, DUSP2, DUSP22, DUSP23, DUSP26, DUSP28, DUSP3, DUSP4, DUSP5, DUSP6,
DUSP7, DUT, DUXB, DVL1, DVL2, DXO, DYM, DYNC1H1, DYNC1I2, DYNC1LI1, DYNC1LI2, DYNC2H1, DYNC2I1, DYNC2I2, DYNC2LI1, DYNLL1, DYNLL2, DYNLRB1, DYNLRB2, DYNLT1, DYNLT2, DYNLT2B, DYNLT3, DYNLT4, DYRK1A,
DYRK1B, DYRK2, DYRK3, DYRK4, DYSF, DZANK1, DZIP1L, DZIP3, E2F2, E2F3, E2F4, E2F5, E2F6, E2F7, E2F8, E4F1, EAF1, EAF2, EAPP, EARS2, EBAG9, EBF1, EBF3, EBF4, EBI3
